Organism: Homo sapiens
Source: MSigDB 2026.2.Hs, GO biological process

Members (65):
CAPN10, TNF, ZDHHC7, APPL2, ADIPOQ, RAP1A, MIR107, INPP5K, RTN2, C1QTNF12, BRAF, CLIP3, SORBS1, AKT1, INSR, MIR223, PTPN11, PTPRM, IL1B, CERS1, PRKAG2, RSC1A1, IRS1, ERFE, GH1,
OSBPL8, POU4F2, GSK3A, AKT2, FGF21, FFAR4, SIRT6, MIR143, CREBL2, PRKCI, OCLN, IGF1, CARTPT, APPL1, NR4A3, FGF19, SELENOS, LEP, INS, ARPP19, PLA2G1B, IRS2, ENPP1, OPN3, PID1,
GRB10, TRIB3, PTH, C2CD5, CTNND1, SLC25A27, NFE2L2, MIR103A1, ITLN1, PIK3R1, C3, RHOQ, PRKCB, PEA15, CLTCL1

Set: GOBP_REGULATION_OF_D_GLUCOSE_TRANSMEMBRANE_TRANSPORT
regulation of D-glucose transmembrane transport
Exact source: GO:0010827
